Organism: Homo sapiens
Source: miEAA, NPInter mature

microRNAs (8):
- hsa-miR-129-5p
- hsa-miR-155-3p
- hsa-miR-186-3p
- hsa-miR-369-3p
- hsa-miR-370-3p
- hsa-miR-493-5p
- hsa-miR-532-3p
- hsa-miR-877-3p

microRNA set: XXbac-BPG246D15.8
